Structure: adult olfactory receptor neuron Or49a/85f
Species: Drosophila melanogaster
Database: Alliance of Genome Resources curated wild-type expression
Description: Adult olfactory receptor neuron (ORN) that expresses Or49a and Or85f (Benton et al., 2025). Its dendrite transduces signals from basiconic sensillum ab10 and it responds to iridoids (Benton et al., 2025). Its axon innervates antennal lobe glomerulus DL4, bilaterally (Benton et al., 2025). It expresses sNPF (Carlsson et al., 2010). It develops from an Nba precursor (Benton et al., 2025). There are approximately 20-25 of these cells per side in females and around 10 in males (Grabe et al., 2016; Benton et al., 2025).
Identifier: FBbt:00067055
Synonyms: adult olfactory receptor neuron Or49a; adult olfactory receptor neuron Or85f; adult ORN Or49a/85f; adult ORN Or85f/49a; odorant receptor neuron DL4; odorant receptor neuron Or49a
Parent terms: is a sNPF neuron; is a antennal olfactory receptor neuron of basiconic sensillum; is a bilateral antennal lobe receptor neuron; is a adult neurosecretory neuron; is a adult peptidergic neuron

Genes expressed here (3):
- Or85f (Odorant receptor 85f): (adult stage, in situ reporter) PMID:16139209; (adult stage, RNA in situ) PMID:16139208; 2 more
- Or49a (Odorant receptor 49a): (adult stage, in situ reporter) PMID:16139208; (adult stage, in situ reporter) PMID:24268416
- rn (rotund): (adult stage, in situ reporter) PMID:24268416
